# UBA5

Organism: Homo sapiens
Source: miEAA, NPInter mature

microRNAs (25):
hsa-miR-125a-3p, hsa-miR-125b-5p, hsa-miR-1279, hsa-miR-15a-3p, hsa-miR-205-3p, hsa-miR-22-3p, hsa-miR-221-3p, hsa-miR-222-3p, hsa-miR-26a-1-3p, hsa-miR-26a-2-3p, hsa-miR-302b-3p, hsa-miR-302c-3p, hsa-miR-302d-3p, hsa-miR-3187-3p, hsa-miR-3188, hsa-miR-338-3p, hsa-miR-4319, hsa-miR-455-3p, hsa-miR-498-5p, hsa-miR-539-5p, hsa-miR-548s, hsa-miR-588, hsa-miR-630, hsa-miR-664a-3p, hsa-miR-874-3p
